Organism: Homo sapiens
Source: Enrichr library BioPlanet 2019
Set type: genes taking part in a curated pathway
Resource: https://tripod.nih.gov/bioplanet/

Genes (98):
AKT1, AKT1S1, AKT2, AKT3, BAD, BCL10, BTRC, CARD11, CASP9, CDKN1A, CDKN1B, CHUK, CREB1, CUL1, FBXW11, FOXO1, FOXO3, FOXO4, GSK3A, GSK3B, HRAS, IKBKB, IKBKG, KRAS, MALT1,
MAP3K7, MAPKAP1, MDM2, MLST8, MTOR, NFKB1, NFKBIA, NFKBIB, NFKBIE, NR4A1, NRAS, PDPK1, PHLPP1, PRKCB, PSMA1, PSMA2, PSMA3, PSMA4, PSMA5, PSMA6, PSMA7, PSMA8, PSMB1, PSMB10, PSMB11,
PSMB2, PSMB3, PSMB4, PSMB5, PSMB6, PSMB7, PSMB8, PSMB9, PSMC1, PSMC2, PSMC3, PSMC4, PSMC5, PSMC6, PSMD1, PSMD10, PSMD11, PSMD12, PSMD13, PSMD14, PSMD2, PSMD3, PSMD4, PSMD5, PSMD6,
PSMD7, PSMD8, PSMD9, PSME1, PSME2, PSME3, PSME4, PSMF1, PTEN, RASGRP1, RASGRP3, REL, RELA, RICTOR, RPS27A, RPS6KB2, SKP1, THEM4, TRIB3, TSC2, UBA52, UBB, UBC

Gene list: Downstream signaling events Of B cell receptor (BCR)
